Relations of Homo sapiens AAGAB in curated interaction databases, through Pathway Commons

AAGAB interacts with AHCY (IntAct) [PMID 28877994]; AMPH (IntAct/BioGRID) [PMID 28514442, 33961781]; AP1G1 (IntAct/BioGRID) [PMID 26186194, 28514442, 32296183, 33961781]; AP1G2 (IntAct/BioGRID) [PMID 26186194, 28514442, 31353312, 33961781]; AP1S2 (IntAct/BioGRID) [PMID 26186194, 28514442, 33961781]; AP1S3 (IntAct/BioGRID) [PMID 25416956, 26186194, 28514442, 32296183, 33961781]; AP2A1 (IntAct/BioGRID) [PMID 26186194, 28514442, 31353312, 33961781]; AP2A2 (IntAct/BioGRID) [PMID 26186194, 28514442, 32296183, 33961781]; AP2S1 (IntAct/BioGRID) [PMID 25416956, 26186194, 28514442, 29892012, 31353312, 32296183 and 2 more]; APBA2 (IntAct/BioGRID) [PMID 28514442, 33961781]; ASAH1 (IntAct/BioGRID) [PMID 26186194, 28514442, 33961781]; ATG16L1 (BioGRID) [PMID 37689310]; BCAR1 (BioGRID) [PMID 33001583]; CCDC32 (IntAct/BioGRID) [PMID 28514442, 33961781]; CTTN (IntAct) [PMID 28877994]; EDRF1 (IntAct/BioGRID) [PMID 26186194, 28514442, 33961781]; EIF3C (IntAct/BioGRID/HPRD) [PMID 16169070]; ELAVL1 (BioGRID) [PMID 19322201]; FAM177A1 (BioGRID) [PMID 26186194, 33961781]; FBXL14 (IntAct/BioGRID) [PMID 28514442, 33961781]; GML (IntAct/BioGRID) [PMID 28514442, 33961781]; GPX1 (BioGRID) [PMID 33961781]; HAT1 (BioGRID) [PMID 33961781]; HEATR1 (BioGRID) [PMID 25416956]; HEXIM1 (BioGRID) [PMID 29845934].
AAGAB interacts with HNRNPH1 (BioGRID) [PMID 26760575]; NAPA (IntAct) [PMID 28877994]; NAPG (IntAct) [PMID 28877994]; PHGDH (IntAct) [PMID 28877994]; PLEKHA7 (IntAct) [PMID 28877994]; RIGI (BioGRID) [PMID 32513696]; RPN1 (IntAct) [PMID 28877994]; RPRD1B (IntAct) [PMID 28877994]; RPSA (IntAct) [PMID 28877994]; RRBP1 (IntAct) [PMID 28877994]; RSPRY1 (IntAct) [PMID 28877994]; SAFB (IntAct) [PMID 28877994]; SDC4 (IntAct) [PMID 28877994]; SEC13 (IntAct) [PMID 28877994]; SEC23A (IntAct) [PMID 28877994]; SEC23B (IntAct) [PMID 28877994]; SEC24C (IntAct) [PMID 28877994]; SEH1L (IntAct) [PMID 28877994]; SEMA7A (IntAct) [PMID 28877994]; SEPHS1 (IntAct) [PMID 28877994]; SEPTIN2 (IntAct) [PMID 28877994]; SEPTIN7 (IntAct) [PMID 28877994]; SERPINH1 (IntAct) [PMID 28877994]; SET (IntAct) [PMID 28877994]; SETD1A (IntAct) [PMID 28877994].
AAGAB interacts with SF1 (IntAct) [PMID 28877994]; SFPQ (IntAct) [PMID 28877994]; SGF29 (IntAct) [PMID 28877994]; SGTA (IntAct) [PMID 28877994]; SH3GL1 (IntAct) [PMID 28877994]; SH3KBP1 (IntAct) [PMID 28877994]; SHKBP1 (IntAct) [PMID 28877994]; SIPA1L3 (IntAct) [PMID 28877994]; SLBP (IntAct) [PMID 28877994]; SMN1 (IntAct) [PMID 28877994]; SMN2 (IntAct) [PMID 28877994]; SMTN (IntAct) [PMID 28877994]; SNRNP70 (IntAct) [PMID 28877994]; SNW1 (IntAct) [PMID 28877994]; SNX9 (IntAct) [PMID 28877994]; SORBS1 (IntAct) [PMID 28877994]; SORBS2 (IntAct) [PMID 28877994]; SPINT1 (IntAct) [PMID 28877994]; SPTAN1 (IntAct) [PMID 28877994]; SPTBN1 (IntAct) [PMID 28877994]; SQSTM1 (IntAct) [PMID 28877994]; SRC (IntAct) [PMID 28877994]; SRRM2 (IntAct) [PMID 28877994]; SRRT (IntAct) [PMID 28877994]; SSR1 (IntAct) [PMID 28877994].
AAGAB interacts with STOML2 (IntAct) [PMID 28877994]; STON2 (IntAct) [PMID 28877994]; STX4 (IntAct/BioGRID) [PMID 26186194, 28514442, 33961781]; STXBP3 (IntAct/BioGRID) [PMID 26186194, 28514442, 33961781]; TBP (BioGRID) [PMID 33961781]; TSKS (BioGRID) [PMID 33961781]; UNC119 (IntAct/HPRD) [PMID 16169070]; XPO1 (BioGRID) [PMID 26673895].